Disease: porencephaly
Species: Xenopus laevis
Database: Alliance of Genome Resources disease annotations
Description: A brain disease that is characterized by encephalomalacia and cystic brain lesions.
Identifier: DOID:0060263
Synonyms: ADT1P; congenital porencephaly; developmental porencephaly; encephaloclastic porencephaly; familial porencephalic white matter disease; Familial Porencephaly
Parent terms: is a microcephaly; is a Malformations of Cortical Development, Group III
Child terms with annotated genes: autosomal dominant brain small vessel disease 2A (2)
Evidence codes: IEA electronic annotation

Associated genes (2):
- col4a2.S (collagen, type IV, alpha 2 S homeolog): implicated via orthology, IEA based on COL4A2 (Hsa)
- col4a2.L (collagen, type IV, alpha 2 L homeolog): implicated via orthology, IEA based on COL4A2 (Hsa)
